# HP_KERATOSIS_PILARIS

Organism: Homo sapiens
Source: MSigDB 2026.2.Hs, Human Phenotype Ontology

Keratosis pilaris. An anomaly of the hair follicles of the skin that typically presents as small, rough, brown folliculocentric papules distributed over characteristic areas of the skin, particularly the outer-upper arms and thighs. [PMID:22628989, PMID:27194977, PMID:30043128]

Members (39):
- BRAF (B-Raf proto-oncogene, serine/threonine kinase)
- CARD14 (caspase recruitment domain family member 14)
- COL12A1 (collagen type XII alpha 1 chain)
- COL6A1 (collagen type VI alpha 1 chain)
- COL6A2 (collagen type VI alpha 2 chain)
- COL6A3 (collagen type VI alpha 3 chain)
- FLG (filaggrin)
- GJA1 (gap junction protein alpha 1)
- GNB2 (G protein subunit beta 2)
- GTPBP1 (GTP binding protein 1)
- GTPBP2 (GTP binding protein 2)
- HEPHL1 (hephaestin like 1)
- KDF1 (keratinocyte differentiation factor 1)
- KRAS (KRas proto-oncogene, GTPase)
- KRT16 (keratin 16)
- KRT74 (keratin 74)
- KRT86 (keratin 86)
- LRP1 (LDL receptor related protein 1)
- LZTR1 (leucine zipper like post translational regulator 1)
- MAP2K1 (mitogen-activated protein kinase kinase 1)
- MAP2K2 (mitogen-activated protein kinase kinase 2)
- MARS1 (methionyl-tRNA synthetase 1)
- MBTPS2 (membrane bound transcription factor peptidase, site 2)
- NLRP1 (NLR family pyrin domain containing 1)
- NRAS (NRAS proto-oncogene, GTPase)
- ODC1 (ornithine decarboxylase 1)
- PGM2L1 (phosphoglucomutase 2 like 1)
- RAF1 (Raf-1 proto-oncogene, serine/threonine kinase)
- RECQL (RecQ like helicase)
- SAT1 (spermidine/spermine N1-acetyltransferase 1)
- SHOC2 (SHOC2 leucine rich repeat scaffold protein)
- SMAD4 (SMAD family member 4)
- SOS1 (SOS Ras/Rac guanine nucleotide exchange factor 1)
- SOS2 (SOS Ras/Rho guanine nucleotide exchange factor 2)
- SREBF1 (sterol regulatory element binding transcription factor 1)
- TRAF7 (TNF receptor associated factor 7)
- TUFT1 (tuftelin 1)
- WNT10A (Wnt family member 10A)
- ZNF750 (zinc finger protein 750)

Exact source: HP:0032152
